microRNA set: A230046K03Rik
Species: Mus musculus
Database: miEAA, NPInter precursor

microRNAs (2):
mmu-mir-145a, mmu-mir-451a
